microRNA set: protein stabilization (GO:0050821)
Species: Rattus norvegicus
Database: miEAA, GO Annotations indirect mature

microRNAs (19):
- rno-miR-320-3p
- rno-miR-132-3p
- rno-miR-216a-5p
- rno-miR-206-3p
- rno-miR-21-5p
- rno-miR-30a-5p
- rno-miR-1-3p
- rno-miR-212-3p
- rno-miR-93-5p
- rno-miR-30c-5p
- rno-miR-34a-5p
- rno-miR-181a-5p
- rno-miR-30b-5p
- rno-miR-26b-5p
- rno-miR-351-5p
- rno-miR-26a-5p
- rno-miR-21-3p
- rno-miR-107-3p
- rno-miR-144-3p
